Organism: Xenopus laevis
Source: Alliance of Genome Resources disease annotations
Evidence codes: IEA electronic annotation

Associated genes (4):
- c3.S (complement C3 S homeolog): marker via orthology, IEA based on C3 (Hsa)
- cfb.S (complement factor B S homeolog): marker via orthology, IEA based on CFB (Hsa)
- c3.L (complement C3 L homeolog): marker via orthology, IEA based on C3 (Hsa)
- cfb.L (complement factor B L homeolog): marker via orthology, IEA based on CFB (Hsa)

Disease: boutonneuse fever
A spotted fever that has material basis in Rickettsia conorii subsp conorii, which is transmitted by dog tick (Rhipicephalus sanguineus). The infection has symptom fever, has symptom eschar (usually single), has symptom regional adenopathy, has symptom maculopapular rash on extremities.
Identifier: DOID:14095
Synonyms: African tick typhus; Boutonneuse disease; Boutonneuse fevers; Kenyan tick typhus; Kenya tick typhus; Marseilles fever
Parent terms: is a spotted fever
